GO term: GU repeat RNA binding
Species: Aspergillus nidulans FGSC A4
Database: Gene Ontology annotations
Description: Binding to an RNA molecule containing GU repeats.
Identifier: GO:1990605
Parent terms: is a RNA binding
Aspect: molecular function
Evidence codes: IEA electronic annotation

Genes annotated directly (1):
- ANIA_02847 (translin): enables, IEA
